Organism: Saccharomyces cerevisiae S288C
Source: Gene Ontology annotations
Aspect: biological process
Evidence codes: TAS traceable author statement

Genes annotated directly (1):
- HOC1 (alpha-1,6-mannosyltransferase): involved in, TAS PMID:10037752

GO term: substituted mannan metabolic process
The chemical reactions and pathways involving a mannan backbone composed of D-mannose unites, substituted with D-glucose and/or D-galactose units.
Identifier: GO:0006080
Synonyms: substituted mannan metabolism
Parent terms: is a polysaccharide metabolic process
